GTF2I (general transcription factor IIi)
Homo sapiens, ChEA3, ARCHS4 co-expression library

Content: the 300 genes whose expression follows the factor's most closely across public RNA-seq samples

Co-expressed genes (300):
ZNF664, ILF3, CHD4, PRRC2B, GTF3C1, PRPF8, BLTP2, CAPRIN1, TRRAP, HNRNPK, HNRNPU, PRRC2A, GTF2IP4, ARHGAP35, SREBF2, LMNB1, HUWE1, PLCG1, GANAB, PTPRS, CDC42BPB, EEF2, UBA1, PRKDC, DDB1,
ZNF512B, SRRM2, HNRNPL, SNRNP200, CLTC, NONO, GCN1, ACIN1, DYNC1H1, IPO7, KDM5C, HNRNPUL1, EIF4B, EIF4G1, AP2B1, CSDE1, FAM168B, NSD1, RAD23B, DHX9, DDX17, U2AF2, MLEC, CKAP5, RCC2,
NSD2, XPO1, SFPQ, EIF3C, ZC3H7B, ACACA, HDLBP, LARP1, CNOT1, NUP205, LRPPRC, SRSF1, GOLGA2P7, KDM3B, YWHAG, UBTF, CANX, FUS, NOP9, NMTRS-TGA3-1, IGHD1-1, IGHD1-14, IGHD1-20, IGHD1-26, IGHD1-7,
IGHD1OR15-1A, IGHD1OR15-1B, IGHD2-21, IGHD4-11, IGHD4-17, IGHD4-23, IGHD4-4, IGHD4OR15-4A, IGHD4OR15-4B, IGHD5-12, IGHD5-18, IGHD5-24, IGHD5-5, IGHD5OR15-5A, IGHD5OR15-5B, IGHD6-13, IGHD6-19, IGHD6-25, IGHD6-6, IGHD7-27, IGHVIII-22-2, TRBD1, TRDD1, TRDD2, TRDD3,
TRIM60P10Y, ELOCP4, SMARCA4, IGHD3OR15-3A, IGHD3OR15-3B, TSPY21P, SPTAN1, ELOCP13, EIF4G2, KRTAP5-14P, SMG5, TSPY16P, YWHAEP2, SMARCC1, MTND3P3, ABL1, IGHD2OR15-2A, IGHD2OR15-2B, EIF4H, TRIM28, LMNB2, USP5, ELOCP9, MTCL2, INCENP,
DDR1, PANK3, MTA1, CDY8P, CCAR2, HDGF, DDX42, TCF20, KDM1A, INPPL1, SEC16A, HNRNPUL2-BSCL2, TAOK2, IGSF3, FBXL19, MTND3P20, PIP5K1A, UBR5, CHD8, SSRP1, KPNB1, ANKRD52, TUBB, GNB1, SCRN1,
POM121, TRIP12, ACLY, GPR107, NFE2L1, APP, SF3B3, LLGL1, TNPO1, TCF3, HCFC1, MAZ, LSM14B, IGKV2D-36, UBQLN1, ANP32A, MTA2, HERC2, UBR4, CHD3, PTPN11, CTNND1, HNRNPA3, RAI1, IPO5,
BAZ1B, TNPO2, ELOCP10, ELOCP34, MPRIP, TOMM20, WDR6, BAG6, NACC1, SND1, NUMA1, FAM168A, INTS1, SUPT6H, SEPTIN2, EXOC7, NEURL4, UBFD1, HNRNPA1, WNK1, CAD, ECPAS, GLYR1, TRIO, SCRIB,
ATP2A2, YBX1, REPIN1, NUCKS1, NEO1, ATN1, CRIPTOP1, INTS3, NCAPD2, PRPF19, SUGP2, NOP10, TAF15, DAG1, PRKCSH, FKBP4, AKT1, SYNGAP1, RBM12, CPSF7, HIRA, MSI2, SERBP1, USP9YP24, AFDN,
DBN1, RCOR2, PBX2, BRK1P2, GSK3B, GSE1, SETD5, CELSR2, UBAP2L, ANAPC1, UPF1, SMARCD1, CTNNA1, MTOR, IGHVII-67-1, POLR1A, UGGT1, CARM1, UBE3C, PTPRF, KIFC1, SP1, DVL3, VAV2, DCAF7,
DYNLL2, AFF4, NDUFA1, MEGF8, NUFIP2, CTNNB1, FSCN1, HNRNPAB, KMT2D, UQCR11, PTPA, B4GALNT4, CPSF1, FADS2, ELOCP17, FUBP3, PSMD3, UBE2V1P7, HYOU1, ADD1, CBX2, EIF3B, DIDO1, ATP6V0E1, CCDC85C,
PRR12, SRCAP, DCTN1, UBQLN4, MYH10, ZNF609, JPT2, TEAD2, MARCKSL1, NDUFA2, CUL7, DAB2IP, USP19, CNOT12, ATXN7L3, MACF1, PARP1, SAFB, TRAF7, RBMY2UP, VARS1, ATP5MG, SNRNP70, ATP1A1, DENND11
